# Thrombocytopenia

Organism: Homo sapiens
Source: miEAA, HMDD precursor

microRNAs (2):
- hsa-mir-155
- hsa-mir-99a
